Organism: Mus musculus
Source: MSigDB 2026.2.Mm, Mammalian Phenotype Ontology

Members (111):
- Adar (adenosine deaminase, RNA-specific)
- Ang (angiogenin, ribonuclease, RNase A family, 5)
- Angptl7 (angiopoietin-like 7)
- Arhgap1 (Rho GTPase activating protein 1)
- Arhgap21 (Rho GTPase activating protein 21)
- Arid1a (AT-rich interaction domain 1A)
- Arid3a (AT-rich interaction domain 3A)
- Arid4a (AT-rich interaction domain 4A)
- Asah1 (N-acylsphingosine amidohydrolase 1)
- Asxl1 (ASXL transcriptional regulator 1)
- Atr (ataxia telangiectasia and Rad3 related)
- Babam1 (BRISC and BRCA1 A complex member 1)
- Bcl11a (BCL11 transcription factor A)
- Bcr (BCR activator of RhoGEF and GTPase)
- Bloc1s2 (biogenesis of lysosomal organelles complex-1, subunit 2)
- Brd1 (bromodomain containing 1)
- Cbfb (core binding factor beta)
- Cbl (Cbl proto-oncogene)
- Cdk19 (cyclin dependent kinase 19)
- Cdk5rap3 (CDK5 regulatory subunit associated protein 3)
- Cdk6 (cyclin dependent kinase 6)
- Cdkn1a (cyclin dependent kinase inhibitor 1A)
- Cebpa (CCAAT/enhancer binding protein alpha)
- Crebbp (CREB binding protein)
- Csf1 (colony stimulating factor 1 (macrophage))
- Csf3r (colony stimulating factor 3 receptor)
- Ctc1 (CTS telomere maintenance complex component 1)
- Cxcl12 (C-X-C motif chemokine ligand 12)
- Egr1 (early growth response 1)
- Elf4 (E74 like ETS transcription factor 4)
- Ercc1 (excision repair cross-complementing rodent repair deficiency, complementation group 1)
- Erg (ETS transcription factor)
- Etv2 (ets variant 2)
- Fancd2 (Fanconi anemia, complementation group D2)
- Fanci (Fanconi anemia, complementation group I)
- Fancl (Fanconi anemia, complementation group L)
- Flt1 (FMS-like tyrosine kinase 1)
- Flt3l (FMS-like tyrosine kinase 3 ligand)
- Foxo3 (forkhead box O3)
- Gfi1 (growth factor independent 1 transcription repressor)
- Gimap5 (GTPase, IMAP family member 5)
- Gpc3 (glypican 3)
- Gt(ROSA)26Sor (gene trap ROSA 26, Philippe Soriano)
- Hax1 (HCLS1 associated X-1)
- Hoxa9 (homeobox A9)
- Id1 (inhibitor of DNA binding 1, HLH protein)
- Ifng (interferon gamma)
- Il6st (interleukin 6 signal transducer)
- Ing5 (inhibitor of growth family, member 5)
- Itga2b (integrin alpha 2b)
- Jak3 (Janus kinase 3)
- Jam2 (junction adhesion molecule 2)
- Kat6a (K(lysine) acetyltransferase 6A)
- Kdm5a (lysine demethylase 5A)
- Kmt2a (lysine (K)-specific methyltransferase 2A)
- Kmt2e (lysine (K)-specific methyltransferase 2E)
- Kras (Kras proto-oncogene, GTPase)
- Lif (leukemia inhibitory factor)
- Lig4 (ligase IV, DNA, ATP-dependent)
- Man2a1 (mannosidase 2, alpha 1)
- Matk (megakaryocyte-associated tyrosine kinase)
- Matn4 (matrilin 4)
- Mbtd1 (mbt domain containing 1)
- Mcm3 (minichromosome maintenance complex component 3)
- Mecom (MDS1 and EVI1 complex locus)
- Mmp9 (matrix metallopeptidase 9)
- Mpl (Mpl proto-oncogene, thrombopoietin receptor)
- Ms4a7 (membrane-spanning 4-domains, subfamily A, member 7)
- Msi2 (musashi RNA-binding protein 2)
- Myb (Myb proto-oncogene, transcription factor)
- Mycn (Mycn proto-oncogene, bHLH transcription factor)
- Ncor2 (nuclear receptor co-repressor 2)
- Npm1 (nucleophosmin 1)
- Nudt15 (nudix hydrolase 15)
- Pclaf (PCNA clamp associated factor)
- Pdia6 (protein disulfide isomerase associated 6)
- Per2 (period circadian clock 2)
- Pfkm (phosphofructokinase, muscle)
- Phc1 (polyhomeotic 1)
- Picalm (phosphatidylinositol binding clathrin assembly protein)
- Pml (promyelocytic leukemia)
- Pole4 (polymerase (DNA-directed), epsilon 4 (p12 subunit))
- Prkdc (protein kinase, DNA activated, catalytic polypeptide)
- Rad50 (RAD50 double strand break repair protein)
- Rapgef2 (Rap guanine nucleotide exchange factor (GEF) 2)
- Rassf2 (Ras association (RalGDS/AF-6) domain family member 2)
- Rbm15 (RNA binding motif protein 15)
- Rpl27a (ribosomal protein L27A)
- Rps12 (ribosomal protein S12)
- Rps27l (ribosomal protein S27-like)
- Runx1 (runt related transcription factor 1)
- Scmh1 (Scm polycomb group homolog 1)
- Sh2b3 (SH2B adaptor protein 3)
- Sipa1 (signal-induced proliferation associated gene 1)
- Son (Son DNA binding protein)
- Sox17 (SRY (sex determining region Y)-box 17)
- Spi1 (Spi-1 proto-oncogene)
- Spp1 (secreted phosphoprotein 1)
- Tacc3 (transforming, acidic coiled-coil containing protein 3)
- Tal1 (T cell acute lymphocytic leukemia 1)
- Tcea1 (transcription elongation factor A (SII) 1)
- Tcf3 (transcription factor 3)
- Tcim (transcriptional and immune response regulator)
- Tet2 (tet methylcytosine dioxygenase 2)
- Tifab (TRAF-interacting protein with forkhead-associated domain, family member B)
- Tle4 (transducin-like enhancer of split 4)
- Trp53 (transformation related protein 53)
- Tspan3 (tetraspanin 3)
- Wbp1l (WW domain binding protein 1 like)
- Zfand2b (zinc finger, AN1 type domain 2B)
- Zfx (zinc finger protein X-linked)

Set: MP_ABNORMAL_HEMATOPOIETIC_STEM_CELL_MORPHOLOGY
any structural anomaly or number of the multipotent, self-renewing stem cells found in the bone marrow, yolk sac and the fetal liver; HSCs give rise to all the types of both the myeloid and lymphoid cell lineages
Exact source: MP:0004808
